KCNQ1 (Homo sapiens): relations recorded in curated interaction databases

KCNQ1 interacts with AKAP9 (IntAct/DIP/BioGRID/HPRD) [PMID 11799244, 18093912, 24713462]; AP2M1 (BioGRID) [PMID 23529131]; ATP4A (BioGRID) [PMID 17255364]; BACE1 (BioGRID) [PMID 26454161]; CALM1 (DIP) [PMID 25441029]; CALM2 (IntAct/DIP) [PMID 19521339, 25441029]; CALM3 (DIP) [PMID 25441029]; DHRS9 (HPRD) [PMID 14743216]; EGFR (BioGRID) [PMID 28065597]; GRB2 (IntAct) [PMID 17474147]; HOMEZ (BioGRID) [PMID 33961781]; HSPA4 (BioGRID) [PMID 19114714]; KCNE1 (IntAct/BioGRID/HPRD) [PMID 11101505, 11104781, 19114714, 19521339, 24713462]; KCNE2 (BioGRID/HPRD) [PMID 11101505]; KCNE4 (HPRD) [PMID 12670483]; KCNQ2 (BioGRID) [PMID 12524525]; NEDD4 (BioGRID) [PMID 22024150]; NEDD4L (BioGRID) [PMID 23529131, 26405101, 32173736]; PPP1CA (BioGRID) [PMID 11799244]; PRKACA (BioGRID) [PMID 11799244]; PRKAR2A (BioGRID) [PMID 11799244]; PSMB5 (HPRD) [PMID 14743216]; PSMC1 (HPRD) [PMID 14743216]; PSMC2 (HPRD) [PMID 14743216]; PSMC3 (HPRD) [PMID 14743216].
KCNQ1 interacts with PSMD12 (HPRD) [PMID 14743216]; PSMD13 (HPRD) [PMID 14743216]; PSMD6 (HPRD) [PMID 14743216]; PSMD7 (HPRD) [PMID 14743216]; SERF2 (HPRD) [PMID 14743216]; TRAF6 (IntAct/DIP/BioGRID/HPRD) [PMID 14743216]; USP2 (BioGRID) [PMID 22024150].
KCNQ1 is affected by calcium(2+) (IntAct) [PMID 14681455, 16556866, 25441029].
KCNQ1 is in a complex with AKAP9 (CORUM) [PMID 11799244]; CALM2 (IntAct) [PMID 14681455, 16556866, 25441029]; KCNE1 (IntAct) [PMID 12623297, 14681455, 20974964, 25037568]; KCNE2 (CORUM) [PMID 11101505]; KCNE3 (CORUM) [PMID 27626070]; KCNE4 (CORUM) [PMID 20533308]; KCNE5 (CORUM) [PMID 20533308]; PPP1CA (CORUM) [PMID 11799244]; PRKACA (CORUM) [PMID 11799244]; PRKAR2A (CORUM) [PMID 11799244].